congenital disorder of glycosylation type IIn
Danio rerio, Alliance of Genome Resources disease annotations

A congenital disorder of glycosylation type II that has material basis in an autosomal recessive mutation of the SLC39A8 gene on chromosome 4q24.

Identifier: DOID:0070266
Synonyms: carbohydrate deficient glycoprotein syndrome type IIn; CDG2N; CDG IIn; CDGIIn; CDG syndrome type IIn; congenital disorder of glycosylation type 2N
Parent terms: is a congenital disorder of glycosylation type II; is a autosomal recessive disease
Evidence codes: IEA electronic annotation

Associated genes (1):
- slc39a8 (solute carrier family 39 member 8): implicated via orthology, IEA based on SLC39A8 (Hsa)
